Organism: Homo sapiens
Source: miEAA, NPInter mature

microRNAs (11):
- hsa-miR-1182
- hsa-miR-296-3p
- hsa-miR-33b-3p
- hsa-miR-4297
- hsa-miR-515-3p
- hsa-miR-519e-3p
- hsa-miR-596
- hsa-miR-617
- hsa-miR-632
- hsa-miR-654-3p
- hsa-miR-885-3p

microRNA set: DNALI1
